Organism: Saccharomyces cerevisiae S288C
Source: Gene Ontology annotations
Aspect: biological process
Evidence codes: IMP mutant phenotype

Genes annotated directly (1):
- PDC2 (Pdc2p): involved in, IMP PMID:8264540

GO term: positive regulation of glycolytic fermentation to ethanol
Any process that activates or increases the frequency, rate or extent of glucose catabolic process to ethanol.
Identifier: GO:2001172
Synonyms: positive regulation of ethanol fermentation; positive regulation of glucose fermentation to ethanol
Parent terms: is a positive regulation of catabolic process; is a positive regulation of small molecule metabolic process; is a regulation of glycolytic fermentation to ethanol
Regulates: positively regulates pyruvate fermentation to ethanol
